Organism: Xenopus tropicalis
Source: Gene Ontology annotations
Aspect: cellular component
Evidence codes: IBA biological aspect of ancestor

Genes annotated directly (1):
- mkks (MKKS centrosomal shuttling protein): is active in, IBA

GO term: kinociliary basal body
A ciliary basal body that is part of a kinocilium.
Identifier: GO:1902636
Synonyms: cilial basal body of kinocilium; ciliary basal body of kinocilium; cilium basal body of kinocilium; kinocilial basal body; kinocilium basal body; kinocilium ciliary basal body
Parent terms: is a ciliary basal body; part of kinocilium
